adult ellipsoid body ring neuron R3a
Drosophila melanogaster, Alliance of Genome Resources curated wild-type expression

Ring neuron R3 that enters the ellipsoid body centrifugally and arborizes in a region of the inner central domain surrounding the anterior domain (Omoto et al., 2018). Different subtypes have dendrites that target either a small region of the dorsal lateral accessory lobe, close to the anterior bulb, or a small region of the inferior bulb (Omoto et al., 2018; Okubo et al., 2020; Hulse et al., 2021).

Identifier: FBbt:00047039
Synonyms: ER3a; ring neuron R3 anterior
Parent terms: is a adult ellipsoid body ring neuron R3

Genes expressed here (1):
- 5-HT7 (5-hydroxytryptamine (serotonin) receptor 7): (adult stage, in situ reporter) PMID:36876123
